Curated Gene Ontology annotations of one organism
Evidence codes: ISS sequence or structural similarity

mitochondrial inner membrane (cellular component, GO:0005743)
- MT-CYB (Cytochrome b): located in, ISS

Organism: Brachyuromys ramirohitra
